# Usher syndrome type 1B

Organism: Mus musculus
Source: Rat Genome Database disease ontology annotations
Evidence codes: IMP mutant phenotype; ISO sequence orthology

An Usher syndrome type 1 that has material basis in homozygous or compound heterozygous mutation in the MYO7A gene on chromosome 11q13.

Genes annotated directly (2):
- Myo7a (myosin VIIA): IMP PMID:23991031; ISO from CTD; ISO from OMIM; 4 more | treatment, ISO PMID:23991031
- Ush1c (USH1 protein network component harmonin): ISO from CTD

Identifier: DOID:0070655
Synonyms: USH1B; Usher syndrome type IB
Parent terms: is a Usher syndrome type 1
